Organism: Drosophila melanogaster
Source: Gene Ontology annotations
Aspect: molecular function
Evidence codes: IBA biological aspect of ancestor; IEA electronic annotation; ISS sequence or structural similarity

Genes annotated directly (1):
- fbp (fructose-1,6-bisphosphatase): enables, IEA; ISS; IBA

GO term: fructose 1,6-bisphosphate 1-phosphatase activity
Catalysis of the reaction: D-fructose 1,6-bisphosphate + H2O = D-fructose 6-phosphate + phosphate.
Identifier: GO:0042132
Parent terms: is a sugar-phosphatase activity
